# cellular response to light stimulus

Organism: Rattus norvegicus
Source: Gene Ontology annotations
Aspect: biological process
Evidence codes: IBA biological aspect of ancestor; IEA electronic annotation; IEP expression pattern; ISO sequence orthology

Any process that results in a change in state or activity of a cell (in terms of movement, secretion, enzyme production, gene expression, etc.) as a result of a light stimulus, electromagnetic radiation of wavelengths classified as infrared, visible or ultraviolet light.

Genes annotated directly (8):
- Crb1 (crumbs cell polarity complex component 1): acts upstream of or within, ISO
- Hif1a (hypoxia inducible factor 1 subunit alpha): involved in, IEP PMID:17475674
- Kcne1 (potassium voltage-gated channel subfamily E regulatory subunit 1): involved in, IEP PMID:24202060
- Opn5 (opsin 5): involved in, IBA; ISO
- Rho (rhodopsin): acts upstream of or within, ISO | involved in, IBA
- Rp1 (RP1, axonemal microtubule associated): acts upstream of or within, ISO
- Rpgr (retinitis pigmentosa GTPase regulator): acts upstream of or within, ISO
- Trpm1 (transient receptor potential cation channel, subfamily M, member 1): acts upstream of or within, ISO | involved in, IEA; ISO

Genes annotated directly: involved in, IBA (7):
Gpr52, Gpr88, Opn1mw, Opn1sw, Opn3, Opn4, Rgr

Further genes annotated to more specific terms (120):
Crip1 Mapk9 Grk1 Rnf168 Parp1 Polk H2ac25 Gnb3 Dsg1 Nlrp1a Mapk11 LOC100910554 Tent2 Nfatc4 Hist1h2al1 Smpd1 H2ac1 Cdkn1a Poli H2ac10 Nedd4 Ptprk Mme Ei24 N4bp1
Atr Zbtb1 Kdm1a Gdf1 Mapk14 Yy1 Rhbdd1 Hyal1 Trex1 Slc24a2 Rgs9 Actr5 Cers1 Hist1h2ac Aqp1 Hist2h2aa2 Npm1 Cul4a H2aj Akt2 Xpc Polh Bak1 Mapk13 Noc2l
Mfap4 H2ac18 Timp1 Cul4b Rpl26 Pcna Prkcd Ptn H2ac12 Mmp1 Hist1h2ah Pierce1 Usp28 Eif2ak4 H2ac4 Sde2 Hist1h2an Hist1h2ai Triap1 Mmp2 Mdm2 Hyal3 Pbk Ppid Mmp9
Hyal2 Mmp3 H2ac20 Eif2s1 Cops9 Ddb2 Ercc4 Mc1r Gnb5 Tmem161a Rpl13a Pcp2 Slc24a4 Hist1h2af Pde6c Ruvbl2 H2ac23 Taf1 Gnat2 Casp9 Nsmce3 Gnat1 Myc Rpl35 hist1h2ail2
Ino80 Bax Tp53inp1 Ppp1r15a Ddb1 Pold3 H2ax Rbx1 Tp53 Dhx36 Atf4 Pik3r1 Fbxw7 Ddias Aurkb Sirt1 H2ac21 Stk11 Mettl3 Map3k20

Identifier: GO:0071482
Parent terms: is a response to light stimulus; is a cellular response to radiation
Child terms with annotated genes: G protein-coupled opsin signaling pathway (10); cellular response to UV (111); cellular response to light intensity (6); cellular response to red or far red light (1)
